Penis Agenesis
Rattus norvegicus, Rat Genome Database disease ontology annotations

Identifier: DOID:9003503
Synonyms: Agenesis of the penis; Micropenis; Penis agenesia
Parent terms: is a male reproductive system disease
Evidence codes: ISO sequence orthology

Genes annotated directly (34):
- Nxn (nucleoredoxin): ISO from ClinVar PMID:25741868
- Sptbn1 (spectrin, beta, non-erythrocytic 1): ISO from ClinVar PMID:25741868
- Arx (aristaless related homeobox): ISO from ClinVar PMID:25741868
- Kansl1 (KAT8 regulatory NSL complex subunit 1): ISO from ClinVar PMID:25741868
- Pqbp1 (polyglutamine binding protein 1): ISO from ClinVar PMID:25741868
- Wbp11 (WW domain binding protein 11): ISO from ClinVar PMID:25741868
- Wdr44 (WD repeat domain 44): ISO from ClinVar PMID:25741868
- Kras (KRAS proto-oncogene, GTPase): ISO from ClinVar PMID:25741868
- Fig4 (FIG4 phosphoinositide 5-phosphatase): ISO from ClinVar PMID:25741868
- Gldc (glycine decarboxylase): ISO from ClinVar PMID:10873393
- Fat4 (FAT atypical cadherin 4): ISO from ClinVar PMID:25741868
- Hcfc1 (host cell factor C1): ISO from ClinVar PMID:28492532
- Ebf3 (EBF transcription factor 3): ISO from ClinVar PMID:25741868
- Nalcn (sodium leak channel, non-selective): ISO from ClinVar PMID:25741868
- Dmrt1 (doublesex and mab-3 related transcription factor 1): ISO from ClinVar PMID:25741868
- Nus1 (NUS1 dehydrodolichyl diphosphate synthase subunit): ISO from ClinVar PMID:25741868
- Hk1 (hexokinase 1): ISO from ClinVar PMID:25741868
- Scn2a (sodium voltage-gated channel alpha subunit 2): ISO from ClinVar PMID:28492532
- Magel2 (MAGE family member L2): ISO from ClinVar PMID:25741868
- Hdac2 (histone deacetylase 2): ISO from ClinVar PMID:11302704
- Kif1a (kinesin family member 1A): ISO from ClinVar PMID:25265257
- Hesx1 (HESX homeobox 1): ISO from ClinVar PMID:19093031
- Chd7 (chromodomain helicase DNA binding protein 7): ISO from ClinVar PMID:17684005
- Actb (actin, beta): ISO from ClinVar PMID:25741868
- Pogz (pogo transposable element derived with ZNF domain): ISO from ClinVar PMID:21518873
- Slc26a3 (solute carrier family 26 member 3): ISO from ClinVar PMID:25741868
- Ar (androgen receptor): ISO from ClinVar PMID:10359561
- Msh6 (mutS homolog 6): ISO from ClinVar PMID:15483016
- Nr5a1 (nuclear receptor subfamily 5, group A, member 1): ISO from ClinVar PMID:25741868
- Srd5a2 (steroid 5 alpha-reductase 2): ISO from ClinVar PMID:10898110
- Akr1c2 (aldo-keto reductase family 1, member C2): ISO from ClinVar PMID:25741868
- Wfdc17 (WAP four-disulfide core domain 17): ISO from ClinVar PMID:25741868
- Eftud2 (elongation factor Tu GTP binding domain containing 2): ISO from ClinVar PMID:25741868
- Celsr2 (cadherin, EGF LAG seven-pass G-type receptor 2): ISO from ClinVar PMID:27894351

Genes annotated directly: ISO from ClinVar (7):
Bbip1, Fgd1, Fgfr1, Myrf, Pigl, Ror2, Shank2
